mitochondrial tRNA pseudouridine(27/28) synthase activity
Schizosaccharomyces pombe, Gene Ontology annotations

Catalysis of the reaction: uridine(27/28) in mitochondrial tRNA = pseudouridine(27/28) in mitochondrial tRNA.

Identifier: GO:0160153
Parent terms: is a tRNA pseudouridine synthase activity
Aspect: molecular function
Evidence codes: ISO sequence orthology

Genes annotated directly (1):
- pus2 (tRNA pseudouridine synthase Pus2): enables, ISO
